MAF (MAF bZIP transcription factor) (part 4 of 5)
Homo sapiens, GTRD 20.06

Method: at least one ChIP-seq meta-cluster of the factor in the promoter, -1000 to +100 bp from the transcription start site

Bound genes, continued:
MFF-DT USP4 PHLDB2 IDUA EXOSC1 PLAGL2 PM20D2 CASP10 AP1AR CTTN ARRB1 ANKRD13D GPSM3 HADHA LHX1 AC244034.2 DESI2 RPP14 BFSP2 HACD2 PPP6R2 PIP4P1 KLHL26 SMAD3 IQGAP2
GGA2 ENSG00000214900 CUL4B OS9 THOC1 CENPE ENSG00000280426 SLC4A1AP BMPR1B PALLD C3orf86P HGFAC ABCA1 NFKBIB TBC1D16 MPZ ENSG00000267417 ENSG00000267436 TSNAX CDS2 CYFIP2 HNRNPLL RABL2B GTF2IRD1P1 ANKRD42-DT
EGLN1 ZNF529 TST ZNF652-AS1 ZSWIM3 ENSG00000263370 UBXN7-AS1 SMAD4 FCGRT N4BP2 FKBP3 NOL3 C21orf58 PTRH2 LOC105375924 EIF3D ZNF697 CARD11 ENSG00000251298 RNU6-992P RRM2B TSGA10 SNRNP40 TRCR1 ZNF747
COPB1 PSMB10 ENSG00000272269 PFN1 FYN TESMIN CRACR2A TVP23B ENSG00000254732 ENSG00000112541 AC004803.1 AC131235.3 AC079610.1 MTA1-DT IL17A ENSG00000280345 ZMYND19 ENSG00000229582 PEX13 SYT11 MAPK7 NUDCD2 ENSG00000262481 ZNF843 ITIH3
INKA2 ENSG00000203441 GLMP ENSG00000178636 CDK13 DGCR2 KHK C11orf98 GOT1-DT CHRNB2 CCDC146 TFPT JRKL AL035420.3 TPI1P2 DSP-AS1 ALKBH3 STYK1 SSH3 TFIP11-DT TMEM80 PKD1 NR1D2 TBX19 EMSY
RMC1 LINC00910 PRP4K EBF1 AC099753.1 ST20 MANEA PAPOLA WIPI1 PITPNB MAGOHB ATP6V1F ENSG00000257569 KCNJ10 DDX19A-DT RNU6-107P MIR4539 AC011498.6 ELAPOR1 CD2BP2 ENSG00000232546 RPL34 NUP93-DT TRIM36 CKS1B
RAB2B SPAG5 POU2F1 HTT VPS41 ABLIM2 ENSG00000283064 XKR9 SLC38A2-AS1 ABHD17B AL442128.2 VPS53 FBXO6 CUL5 ENSG00000240535 SCRN2 SEMA4F PYCR2 TATDN3 ENSG00000244573 ENSG00000228903 FUNDC2 ZNF627 KMT2A ENSG00000280303
ENSG00000283580 KCNN4 AC022001.2 CYREN DMAP1 ERMAP ENSG00000282278 ZNF507 ENSG00000269473 C20orf96 ENSG00000159216 ITK ZNF320 LOC100631243 DPH3 AC134682.1 ZNF200 KIF1B NUP43 DIAPH3 NDUFB3 PITRM1 RNASE11 MYOM1 R3HDM2-DT
ZNF56P DISC1 CNTN2 SELENOM TNFRSF10B IGFLR1 ENSG00000230185 TMCC1 ARHGAP29 ZBTB39 SEH1L TM7SF2 TTC28 PDE7A TBCEL AC092171.4 TCIRG1 TOMM40L TREX1 ENSG00000269388 RNF168 CNNM2 ENSG00000259215 ZMIZ1-AS1 ADAMTSL5
RABL6 KDM4A NAA50 ENSG00000225975 BX323046.1 MTCH2 CTBS RELT SAXO1 LINC01016 LOC100422188 KRI1 UBC RPL34P20 C1GALT1C1 IGFBP6 APOOL LXN OBSL1 IRAK1BP1 GNAO1-DT SIL1 HK1 LRIG2-DT ENSG00000271099
ENSG00000260101 ENSG00000226419 BRAP NAA35 SPECC1 ENSG00000272921 PLCXD2 ZNF160 CCDC43 TUBB2A PRR13 C17orf114 TLL2 AC023137.1 ENSG00000235679 ENSG00000257355 GBP5 TERT CUL7 COPE YPEL1 SLC25A32 TMPOP2 AL691403.2 RNF213-AS1
CKAP5 MIR4512 TMEM254 UBOX5 ENSG00000232412 LINC00339 ZNF518B TBC1D14 ENSG00000261691 AL162742.1 SLC37A1 HDDC2 EIF4B RPS4Y1 DCTN1 SLC19A2 ENSG00000229104 SNX3 ARF4 MIR3680-1 LINC00869 ATP11B MGAT4B RAD23A FAM117B
FCHO2 TNFSF11 LINC01871 ENSG00000275414 ENSG00000252410 STK17A VCL MCM2 TMEM123-DT RC3H1-DT ZNF8-ERVK3-1 SMAGP ZNF776 CREB3L4 TOP3B AL080276.2 RAP1B NUCLEOLIN RUBCN FYRD1 NBN MAP3K9 AC145285.6 ZNF850-DT DDX39A
CEACAM21 ENSG00000261439 GEMIN7 GIMAP6 SERPINA1 AC010632.1 ARHGAP33 SCAND1 ANKRD12 MIR128-1 ARMC6 ENSG00000279900 CPNE8 HGH1 TMEM150A CENPV TMEM101 AC093010.2 CHAC2 MIR3680-2 CARM1 ARPC5 WDR27 BRCC3 TTC28-AS1
DCTPP1 IL40 RNASEK ACAP1 DHRS7 IL19 AC133550.2 ENSG00000230658 ENSG00000233829 SLC22A14 POLR2K SMC6 ARHGAP30 LYPLA1 TRAK2 MFN2 BTBD6 RUSF1 ACAA2 ENSG00000260848 GNG7 BCCIP FMC1 CFAP58-DT AP003068.1
ENSG00000270945 ANKRD16 CIAO1 RPS3AP42 ESYT2 SLC39A6 RBM27 ENSG00000164053 C12orf76 ARG2 NAT9 ORC6 ZNF250 PDSS1 AC004771.4 LYSMD4 NUTF2 ENSG00000170919 GPATCH8 COX4I1 TAGAP ERP44 NF2 HSPA1A BOD1L1
FAM120B TNFRSF10C ZNF730 POLR2C MRPL45 ENSG00000225632 MIR548AL MIF TUBG1 RANBP9 LDAH AMACR WDR5B-DT ZC3H4 CNR2 ANKRD13C-DT NIPAL3 MATN1 GLIPR2 TOP1 GTPBP1 ENSG00000259788 STIL ASCC3 HABP4
CHCHD10 AL359878.1 NAPSB ENSG00000203497 CHMP3 AC010271.2 DCP1B ENSG00000256975 SPIDR AC104779.1 AC006449.2 NUP188 ZHX1 CDCA7L SPIN2B CHRM3 RAD51B AC091814.1 MYBL1 RSBN1 ENSG00000274086 CLCN7 STIP1 ARMCX2 NSMAF
ENSG00000239899 ENSG00000233108 NLRX1 BAMBI SUGP1 LYPLAL1-DT LIF-AS1 RPS4X ENSG00000235988 KRABD4 PGK1 ALG1L10P AL118558.3 ACE CREB3 ZNF813 PMPCA CNOT1 FAM222B SETDB2 MIR3678 MIR6813 PARVB IBTK ARL13B
CD101 ETS1-AS1 ENSG00000213016 EDRF1 ENSG00000224616 AC079313.2 THAP7-AS1 PFDN6 SMC1A VEGFB SDK1 PPP1R35 ENSG00000265401 GAL3ST1 ENSG00000186301 SLC25A29 ENSG00000261202 LINC03078 ENSG00000254678 RABL2A THAP10 ZEB2-AS1 AC242426.2 ENSG00000214999 TRAJ35
CD44 TRAJ39 CA13 RRM2 CCDC163 ZNF304 ARHGAP19-SLIT1 UBA52 MATCAP2 XIST LOC101928796 AGA AL158801.3 GDE1 SMARCA4 A1BG ZNF148 HOXB-AS1 CMC4 HMGB1 GMCL1 PIK3CD-AS1 PSME3 GCDH CLPP
TTC5 AC020659.2 FTCDNL1 TMEM161B-DT CNTRL ASB1 PPP1R12A ENSG00000266304 RBM33-DT KCNIP4 PLEKHA4 CES4A PKMYT1 SPTBN1 RBMS2 RTKN2 GET3 MLXIP TRIM56 FGL2 EEIG1 ENSG00000261595 PGAP2 LENG1 ZNF546
PIWIL4 ENSG00000270811 SPACA5 LOC124901449 PSMB4 CRYBA2 TOMM7 SMS LOC392787 COX5B PPP2R5E PROSER3 HACL2 FPGT AUH CHTF8 SNORD3J HYLS1 PRPF40A PDCL FBH1 PTCH2 SRP14 RHOC UCKL1
VPS28 ENSG00000260342 FZR1 ENSG00000251549 SPRY4 LINC01163 ANGPTL4 ZNF343 RPS27 CCL3 ENSG00000249189 ZNF432 SUPT6H SV2A TEDC1 C16orf46 MRFAP1 PIH1D2 ROGDI ENSG00000262420 GVINP1 SETD1A AMMECR1 AC010761.6 VIPR1
HSPBAP1 TGFBR2 RPL37A F5 SMAD2 GORAB-AS1 ENSG00000268858 EPHA5 F8 AC106028.2 ARMCX5 PRR12 PAPOLG ENSG00000231467 LOC105372066 NFE2L1 ENSG00000277602 CCDC22 PEX19 ENSG00000229539 CBX3 NISCH TTC33 ZNF350 TSPOAP1-AS1
PGM3 LRRC8D ATP5PB CCR7 SSR4P1 AAMP ENSG00000280607 AUNIP WWOX GATAD1 ENSG00000230612 MT-TS1 IDE MTAP FOXJ3 PFKFB4 NOP53 MTCL2 AC087239.1 SPIRE1 ENSG00000271380 MGST3 BTN2A1 ENSG00000262099 LHX5
PMS2P4 LINC02356 ENSG00000258881 AL161640.1 ZSCAN31 IPO13 AL117335.1 MINK1 MRPS9-AS2 TRAV3 SMC4 SGPP2 SIVA1 MIR4715 ZFYVE19 MAP3K11 CCDC69 GNAS PLOD3 COL6A4P1 GPR199P WFIKKN1 ZNF426 MSANTD4 EEIG2
ENSG00000270316 CHERP NBR1 EIF2A ENSG00000235785 SLC4A2 TRMT10C RNF14 FAM217B ENSG00000198211 SZT2 PDZK1IP1 SLC9A3-OT1 ARVCF DTX2 TMEM245 TNNT3 FOSL1 PPIP5K2 TSTD3 RAP1A ENSG00000248161 FOXK2 STK11 ZNF738
URB1 MIR1244-3 SERPINB13 RN7SKP298 ZNF397 STC2 ODAPH HAUS4 ZNF708 SELENOT AL034548.1 PLCG1 CREBRF TRPM7 KCND1 ADAP1 SMIM13 ORC1 ZNF384 KIAA0586 AC113189.3 TRA2A ENSG00000140650 AC139149.1 FANCL
NXF1 ZMAT1 BANK1 MAPK8 UEVLD HYCC1 MIA2 SPMIP6 RN7SL36P PEX5 PIEZO2 RNA5SP283 UBE2S TXNDC16 MIR298 TSPAN17 LOC124900372 NRP2 GFI1 ENSG00000215154 ZNF542P PRR5L LAMTOR1 PEX16 ENSG00000281571
ENSG00000227438 ZNF233 ARHGAP11B-DT RIC1 EZH2 COPS2 ENSG00000279951 SYNRG ENSG00000251445 GNPNAT1 HLCS-AS1 MIR4727 ZNF337-AS1 MIR223HG TBC1D10A RCC1 EGF AP001160.2 DGKQ NOD2 LY75 ATXN3 BRF2 ENSG00000257135 HERPUD1
NABP1 EXO1 CD80 ARSA PSMD2 LOC124900522 AL512625.2 SLC35B3 CEACAM20 LIPT1 TNS4 VIRMA-DT METTL22 ATP6V0E2-AS1 ZNF232-AS1 ENSG00000262810 ENSG00000279901 EP300 TTC12 ENSG00000261220 NACC1 AC142472.1 CAPN11 ENSG00000261349 NFATC3
UTP4 TUSC2 TMEM164 ENSG00000272170 POLR2J2 WDR93 EIF2AK2 P2RY1 MRRF TMEM185B STAG1 USP48 OSTM1 EXOC7 POLM PXT1 LBH ENSG00000259467 MPHOSPH6 PER3 ECH1 FASTKD3 TEX38 ENSG00000261645 ZNF428
CNN1 AC011815.2 ARRDC4 EIF3G ATXN7L3 LPP-AS2 PAIP2B ENSG00000249129 ENSG00000273269 MAGEH1 POMK CAB39L C2orf42 RGS1 MRPS17 MLKL DPY19L2 NRG4 AC002480.4 CERS5 EVA1C AL662844.4 IRAG1 NOP9 PITPNA
KCNH2 ENSG00000279155 ENSG00000246250 ALG14 ENSG00000204055 PPFIBP1 LINC01426 RNU11 VAV2 RTF1 SIRAL1 PPT2 TSPAN31 SLC41A3-AS1 MIS12 B3GALT4 DEPDC1 CUTC AC138466.1 AL353801.3 IFT38 PPP4R3B-DT ORC2 YLPM1 RASSF3-AS1
ENSG00000228624 TSPAN5 RCSD1 TRIM47 ENSG00000249141 BAZ1B RNA5SP243 AL358790.1 CSPP1 NUS1 FAM50B BCL2A1 RPL22 ENSG00000230555 ENSG00000204060 TMEM214 ATP6V0B STRBP NRSN2-AS1 MESD XRCC6 PTBP2 PCBD2 BCL2L13 TATDN2
ENSG00000273129 MACROH2A1 FAM117A DHRS3 MIMS2 CHTF18 MSH4 ZNF572 SNIP1 EXOC8 ZNF582-DT UBXN10 MAJIN KIAA1191 ENSG00000224032 TICRR UHMK1 LOC124903416 SYT7 TNFRSF1B SRI SDCCAG8 ENSG00000266673 TARS1 LSG1
STAT4 CNKSR3 PLA2G4C ENSG00000260274 RPL3 ADGRL1-AS1 CD86 BEX5 LAP3 CYB5R1 IKBKB-DT ENSG00000149557 RER1 KIF11 HEY1 SYNJ2BP PIR DALRD3 CD2 DNM2 CNOT9 ZSCAN10 ENSG00000254454 PTPRM SLFN12L
CXorf58 RNU6-218P ENSG00000232118 VAV3 DNAJB11 ADGRE5 CPNE3 AC232271.1 ZNF248 RSRC1 ARFGAP3 DMXL2 SNORA16A WNT10A ENSG00000251079 TAF12 AC132872.1 LOC124904048 ILRUN KANSL1 GPC1-AS1 TMEM86A ENSG00000243495 PLEKHH3 IL17RA
TK2 LOH12CR2 MRPL15 ENSG00000276784 TAF15 Telomerase-vert TMX2 ZNF25-DT ENSG00000272384 SYNGR4 CSNK1G1 DMWD RPL13A OIP5 ATG2A ZNF623 ENSG00000272502 ANP32E BCL9L INO80B-WBP1 RAD54L ENSG00000254699 PSMD13 AC015853.2 ZNF302
HOXA4 ITGAL LOC105371240 MCM8-AS1 INTS13 ENSG00000228393 ENSG00000263293 CD53 ENSG00000279799 DCUN1D3 PLAUR ANKRD20A18P BOLA3-DT MRI1 LSM14A CHD2 RBM33 MIR210 ARMC10 OSBPL9 GATA3 ZFAS1 PRRC1 SIDT2 IQGAP1
DNAJC17 WDR44 AL161785.3 ELMO2 CCDC66 KLF6 LINC02068 RBM45 MIR6891 RN7SL172P ANKRD7 SRRM5 AMPD2 ACTR2 XPO5 RPL41 BUB1 KAT2B ENSG00000226756 NQO1 TMEM52 MYL6 ATPSCKMT ARAP2 MIR4795
GPSM2 LLGL1 C18orf32 KIFC2 GBA2 CCNT2 LEFTY1 AZGP1 OSGEPL1 SLC60A2-DT PIAS4 RCHY1 DRC4 UQCR10 ENSG00000258955 BCL2L12 SLC25A23 HTR2B MAEA CIITA BFSP1 ZNF460 MARCHF6-DT CMPK1 SPATA7
ISCA1 NDUFA2 SRSF6 ENSG00000168852 TWSG1-DT ENSG00000259347 CCDC169 CHMP7 MINDY2-DT ENSG00000267629 PTCD2 RNASEH2B ZNF8 CCDC192 HIKESHIP3 ITPRIPL1 AC078929.1 ENSG00000238266 ENSG00000230322 ANXA7 GPR137B EPS15L1 C6orf62 ENSG00000226435 EIF4G3
ACTN4 BBS9 ENSG00000258186 DLEC1 TBCA STKLD1 ZNF772 ZNF644 RABGAP1 ARHGEF1 RTN3 NUTM2B-AS1 ARHGEF37 P2RY8 SF3A1 ENSG00000279584 C1orf116 CREG1 AXIN2 COX7A2 ZNF639 NDUFB7 PDIA3 SIGIRR RFT1
RMI1 BMERB1 ACBD7 SENP5 CCDC47 PAX8 SERTAD2 LOC124905716 XIAP SRA1 ENSG00000235944 YARS1 MCEE AC025580.3 ZNF485 ENSG00000267858 ELK1 KBTBD8 MED15 HDAC5 LINC01353 ENSG00000228453 NUDT11 CAMK1 AC006504.7
AFF4 ABCA11P UQCC5 KTN1-AS1 NEK2-DT EID2B ZNF362 WDR1 RING1 MT2A ARHGEF17 BLOC1S1 LOC124904890 FAM86C1P RNU5E-9P RPL32 GAR1 AMPH NSRP1 BCDIN3D-AS1 RNU6-403P ENSG00000260000 AD000671.3 CRYBB2P1 ZNF878
GLYATL1-AS1 DCUN1D1 POLDIP2 PITX1 ENSG00000274760 ENSG00000266527 PDE6D PJA1 PIGF PPHLN1 LINC01574 RNY3P11 AIG1 ZNF16 PSMA3-AS1 UGP2 LTN1 ENSG00000249301 ATP1A3 DDX19A MBD4 MIR301B NAF1 SORBS1 VPS4B
DLG1 UGDH-AS1 ELP6 ZNF540 PSMD6 RRP8 ICAM3 ENSG00000249209 PGPEP1 PCDH9 EXOSC5 IPPK TRGV5 TUBA3FP H4C16 TMEM134 AKAP12 MIR3912 PARL DERL2 EFTUD2 EAPP THAP2 OCIAD1 UBAC2
ENSG00000239569 DAAM2-AS1 AIM2 GNRHR2 RNU5A-1 PARGP1 CCNY CRYL1 MSL3P1 ZNF316 CDK9 PRPSAP2 MELK FANK1 ENSG00000253618 ENSG00000064489 ERICH6B TIGD1 MAP3K6 ITGB8 HMCES ATF6 AL590302.1 SEPTIN7P2 KIF16B
MIR3928 SLAMF7 FAM185A MT-TF HIGD1A STX16-NPEPL1 AC098614.1 IGHMBP2 TRAPPC2B ASXL2 ANXA6 SNORD41 TASOR ZNF12 DNPEP-AS1 ALDH4A1 RNF126 AC145285.2 AC015795.1 AC104564.3 COMMD3-BMI1 RTF2 EXD1 LOC124905134 APPL2
U2AF2 SLC30A5 SYCE2 DNMT3A LOC100422399 CREBBP FOXO4 MTA2 SDHAF4 RDH10 AL731577.2 CHIC2 ENSG00000263917 RNF222 ENSG00000258777 MFSD8 ZMAT5 KIF18B INTS6 CYCS ENSG00000231113 H2AC6 SUMO3 DUS3L ENSG00000270177
KCMF1 TCP11L1 ZNF431 ENSG00000256632 HDAC6 MPRIP CYB561A3 TRIB2 MAGT1 PIK3R5-DT GNL3L RPS19 DEPDC7 BRPF3 HSPA5-DT NUDCD1 CNTN1 RPL31P29 CCDC136 HTATSF1 NKX3-1 ENSG00000250061 AC004069.1 TCEAL4 ZNF724
AC006449.6 ENSG00000244560 ENSG00000258982 PPFIA3 SNX20 ZBTB48 ZNF24 AL137856.1 TIMP2 SDAD1P1 CLEC12A CASK VAT1 ENSG00000254027 MND1 SEC22C ENSG00000259320 HAPLN3 TPPP FUT8 SENP7 TYW3 ENSG00000223546 PRR15 PMF1
NUMBL SBDSP1 ENSG00000237092 SNRPB2 AURKAIP1 TNFSF13 UACA SEZ6L VMA22 ENSG00000274114 FANCD2 TRMT1 ISLR2 ENSG00000237945 ENSG00000267750 RNF7 GCNT2P1 AKAP3 KPNB1 PIDD1 ADGRE3 ADK CFAP221 CD96 UFL1
LYPD5 SNORA80B PUS10 PXN-AS1 CDH26 PTGR1 PFKM RPL7 AC008406.3 SLC39A7 CHMP2A MEPCE SLU7 PROX1-AS1 RTCB SPATA2 MRPL55 PCBP1 DYNC1I2 PDE4D-AS1 AJ003147.2 DPYSL2 ENSG00000169084 ENSG00000176124 CISD3
ENSG00000270673 ENSG00000242073 PSCA SQOR DCTN2 LOC124900516 ADAM8 SAMD4A TBC1D24 CYP2F1 ATP5F1A UBE4B AL353771.1 SLC25A19 GAK DPM3 ID1 LINC00881 CPB2-AS1 RAB4A SCN4B SLC16A7 HK2-DT B4GALNT2 ISOC1
NDUFB6 USP35 RTEL1-TNFRSF6B ENTPD1 UBE2K RPP38-DT SLC9B2 LRP1 TGOLN2 B4GALT1 CDCA2 ENSG00000232104 MICU3 BAZ2A LOC105371430 ATP2C1 FBXO17 RNA5SP115 APC ENSG00000259316 ENSG00000257539 C2orf48 ENSG00000230521 ENSG00000273088 MORN2
PEA15 R3HDM4 NUFIP1 ATP11C ENSG00000270798 ABHD12 SMYD2 EBPL HSPE1 MALT1 RHOXF1P1 ENSG00000267519 GNB1 RNF25 TRAV18 GARS1 UBXN1 NEK6 LINC02643 RPP25L E2F2 INIP COX18 TARDBP ADSS1
SPRTN STX5 ENSG00000239985 RIOX1 ZNF566 ST7-OT4 LRRC8A ZNF30 TRAV30 PSMD10 CDKN2C VAMP2 SNORD26 ZNF446 UNC13B DPF3 PTGDR2 PAXBP1-AS1 GLE1 CDHR5 AP000911.1 SNORD1C S1PR2 ENSG00000248925 CNOT12
TRPC7 NUP35 IGFL2 SH3TC1 GFM1 RPS15AP26 RNU5F-1 GTF2H3 LINC02210-CRHR1 NDUFV1 ANKS6 GUSBP5 STIMATE-MUSTN1 ENSG00000235513 SON CHM ENSG00000235013 CENPQ NOC3L TRMT10A NPEPPSP1 STK10 OLA1 GRSF1 SURF1
WASHC3 KNOP1 CARNS1 ENSG00000260345 NDUFB11 AC010776.2 AL162591.2 ZC3H10 CNTNAP2-AS1 RPP40 ENSG00000267001 FZD6 MAP2K4 EML3 TMEM266-AS1 ENSG00000278962 NCR3 LDHB CDC42SE1 PLEKHF2 RUSC1-AS1 ZNF800 GNA11 ENSG00000223734 MAPKAP1
APOBEC3H NMRAL2P TFEB AF127936.1 ABI2 LINC02366 TLK2P2 MIR3659HG SDR42E1 CD83 ENSG00000262633 MCM8 LIAT1 RPL32P23 LIME1 ENSG00000258384 PIK3C2G ADD1 EXOC4 MAP3K14 POMZP3 TMC6 CPOX CXCR4 RHBDF1
ZNF468 RPL18A ZNF879 RPL31P16 NUDT16 ENSG00000267581 STK4-DT WASHC2FP PHTF2 DENND3-AS1 THAP11 CSE1L PCMT1 ENSG00000260498 PHKG2 RGS9BP STK3 TAOK1 BIRC3 CUL3 GLUL DHRS7B MKNK1-AS1 TUBA4B DRAM1
MSANTD1 SNAPC4 ENSG00000276556 MED12 DLX4 CASP8AP2 HIRIP3 AC012501.2 FNTA INTS6L-AS1 ENSG00000250243 ENSG00000266824 ZMYM4 MYOF ZNF385A MAPK8IP3 ULK1 CDR2-DT ITFG1 CDCA7 AP000769.2 CETN2 ENSG00000283321 ENSG00000274874 H4C1
LRRC51 ENSG00000260549 TRIM31 ENSG00000259826 ANK1 SMYD5 ENSG00000259424 MZF1 WDHD1 ELOC TTC16 OAT LOC100421468 SART3 MIR6781 ENSG00000214106 ZNF497 MPND PARP14 SMARCE1 CIB2 LINC02090 LOC100506235 DPP7 USP21
BBOF1 LMBRD1 FHL1P1 LMTK2 RAE1 LOC101929270 IFRD1 RPL7A PPID ENSG00000231154 TXNDC15 LOC124900212 PSMD1 WBP1 LETMD1 PTOV1-AS1 AC090617.1 EIF1AY FBXO10 GPR85 ZC3HAV1 CYP1B1-AS1 AC022784.6 C19orf38 CFAP299
NARF-AS2 MIR550A2 ENSG00000256100 CLDN23 TIMM50 AC114781.2 KIAA0513 IDI1 ENSG00000274915 ABHD16A AP005899.1 GPRC5C SH2D1A CMTM7 ENSG00000278404 ENSG00000279619 RNF125 TRAV14DV4 SOX13 SUCLA2 NBEAL2 DPH5 HOOK3 ENSG00000272734 PIK3C2A
ENSG00000227775 HIPK3 MCL1 ENSG00000215184 LOC124901355 AC144836.1 ENSG00000227671 RPL35 SAMD12 AL160004.1 AC105935.1 MCM7 RIPK3 S1PR1 CBL SLCO2B1 EPHX1 ARPC1A DCXR-DT TMLHE ZNF444 VPS13C FGF14-IT1 CENPX ENSG00000256825
ZNF549 MIR3132 PLXNC1 MISP3 ZPR1 ZNF785 ZBTB7C CCNQ VDAC2 RNF215 ALDH1L1-AS2 RBMS1 CLCC1 PRDX6 WIZ XKR4-AS1 MAPKAPK3 ENSG00000215067 ENSG00000267280 EBF4 ENSG00000200084 IFT54 IFT122 ARL6IP4 LOC101927687
ESS2 MAPK10 SINHCAF DMC1 RAD51C DOCK8 TADA1 CAST KLC4 UTY DARS1 EEF1A1P23 SRPK1 ENSG00000254791 BRSK2 TROAP AC090826.2 RNA5SP492 TXLNA AC103681.2 NOX5 CCDC88A RSPH14 AC067750.1 AC021016.3
DUSP11 COG1 FCRL6 TRBV8-1 ZBTB2 ENDOV HBP1 IL21 LARP7 TRIM32 IFNAR1 NOP14 ENSG00000267487 COMMD4 SCAF4 MARF1 B3GALT6 NDUFAF5 P2RX1 DCUN1D5 GRIPAP1 MEA1 ENSG00000231584 THAP3 AARSD1
ITGA3 PLEKHB2 TRIM21 EIF2AK3 ENSG00000249572 CABP1 NDUFB5 PPM1B CREBL2 MATN1-AS1 MED10 GDPD3 FBXO34-AS1 KCNC4 LINC03015 ZNF699 TRAJ28 EDC4 CDC123 PAXBP1 RDM1P5 EPHA4 RAB27A BRINP3-DT HNRNPU
RNU6-666P ZNF174 CD59 GPRIN3 KDM1B SNHG10 LINC01336 AKTIP ENSG00000256552 RRP15 LINC02912 PI4KA AKAP9 PLEKHJ1 LHFPL6 AHCYL1 PUM3 PMF1-BGLAP SNPH TTI2 SDF2 PPP1R14B-AS1 FXYD5 WDR77 BCL7C
AFG3L2 NCBP2AS2 DDX21 ANLN TMEM135 MIR4257 AC134043.2 EIF5B UBE2F-SCLY EPS15 DECR2 TPX2 ENC1 LAMA2 RASGRP4 ZC3H18 ZNF347 ENSG00000253320 ACY3 BTBD8 PYURF CERS2 SLC26A6 ENSG00000230515 ENSG00000259363
CDC20 GABARAPL1 SLC44A1 ZNF225 CTSB PYCR3 PRKCZ SLC35G2 RNVU1-7 ENSG00000218512 NDUFAF8 RNU2-4P NCLN LRRC14 LOC124900291 EML2 PAK3 MBOAT1 STIM2-AS1 PIK3CG COPS5 ENSG00000231549 ENSG00000283208 ATAD3A PRMT2IP
LINC02481 OGFR METTL17 PLEKHM3 GALNT7 ENTPD7 HLA-DMB OXCT1 PPP1R13L EMG1-1 HSCB DHRS4L2 LPAR5 COQ7-DT CHRM3-AS2 NUP58 ENSG00000203321 KIFC3 MTNAP1 AC027307.1 FBXL17 ZNF280D GZMB ZNF615 WNK1
MT-TT AFG1L ZNF773 CCDC97 KLHDC8A FCSK WASF2 SNORD54 MCM3 NPM2 PEMT PLPBP ZNF783 IQCH-AS1 ZRSR2 TEN1-CDK3 DCAF8-DT URM1 CCDC90B TMEM216 AC010735.2 FPGS CAPN10 ZMAT3 STOX1
TMEM218 ENSG00000250666 SASS6 TULP3 TTC23 ENSG00000228507 MTRES1 LINC00301 NINJ2 SBNO1-AS1 TAB2 ENSG00000226853 RRP36 SLC19A3 AC022113.1 DIMT1P1 LINC02579 AC090587.2 TRBD1 ING1 TKT LEF1 PPP1R2 MISFA AC016773.1
UBALD1 FOXB1 BRD2 PIP5K1A ENSG00000234624 CREB1 GSS TWF1 PARP10 VSIG10 TCEA1 RNF181 LINC00892 R3HCC1L SUGT1P1 CLNS1A AC051619.8 BASP1-AS1 RPL21P42 FADD LRSAM1 RALB RTP4 ARHGAP32 IL11RA
AC008667.4 SAMD3 ST3GAL2 CTDSPL2 UBR5 SHISA5 EEFSEC PITPNA-AS1 ENSG00000271196 AL122008.1 DDX5 RAD17 MIR3181 MBNL3 SLC1A6 ENSG00000272476 ISY1-RAB43 DNAJC6 ENSG00000279283 MAGI3 YY1AP1 ADHFE1 ZNF283 TLK2 ANGPT2
MIR4665 RADX SPATA4 LOC105371773 LOC124907725 ENSG00000229862 BSG ENSG00000254692 ANKRD36B FILIP1L ST3GAL5 LOC124902860 SP110 SNTA1 ENSG00000232445 IFT70A NICN1 TWNK ENSG00000270332 GTF2I ERO1B FIS1 ENSG00000276185 TPD52L1 LINC02363
PCBP3 ENSG00000233008 MCTP1 CRAMP1 CCDC25 LAPTM4A ARSK CENPW ENSG00000258539 SMIM29 ABCA5 SPOUT1 MVK ZDHHC17 GALNT2 KRR1 HYAL3 ENSG00000149443 ENSG00000275294 GIMAP3P GPATCH2L STT3A SPINT2 ENSG00000263212 ZNF606-AS1
SREK1IP1 AC243547.2 TAF3 LRRC37A3 EDRF1-DT SLC27A5 SP2 SAXO5 PITPNM3 VPS72 RRN3P1 AP001412.1 AC092295.1 JMJD4 SLC7A6OS GAB3 EHD1 ENSG00000124224 ENSG00000224647 DLEU2 LINC03046 AC103724.3 ENSG00000239445 RABL3 ASNS
CD3G TBX6 LSM5 KBTBD2 NAP1L2 UBE4A SRRM3 CEP120 AP2A2 ZNF207 RAB2A LIPA MIR34C SNORA57 FAM222A TRAJ27 ZNF701 STX5-DT AC243960.3 DNAJC28 PIRT EMILIN1 ARRDC2 KLHL2 ZNF599
PLCL1 FZD3 MIR3936HG VNN2 RRAGC MRS2 PTCD3 LMCD1 LAMP1 MIR4538 JAK2 ENSG00000269307 LOXL3 STEEP1 HIVEP2 CCDC167 FAM87B TCN2 LINC00664 VPS37D ENSG00000225806 TXNRD1 LINC03062 GATD1-DT FXYD1
GPN2 AL023803.3 FBXL8 VANGL1 CEP162 NAXD ENSG00000234379 CNOT3 ENSG00000257681 ZNF564 CCNT1 NEDD4 MRPL10 LOC105371734 IFFO1 RNA5SP137 TCF25 CDK6 ENSG00000278952 ZC3H3 SAYSD1 USP54 SLC33A1 ENSG00000259003 SH3KBP1
PORCN ENSG00000259409 ITPKB WRN AL158151.3 NELFB AC008764.7 PDE4D RBM39 SERPINB1 CACNB1 Z93241.1 MATCAP1 RFNG ZBTB3 GSTO1 OCEL1 MTRF1L EIF2AK3-DT MT-RNR1 POLI TRIM69 ENSG00000260806 MAP4K1 SNX30
AC017104.1 EFNA4-EFNA3 TOR1B ENSG00000233246 POLR1B CMA1 NME1 SH2D3A AMER1 ENSG00000234535 SLC16A14 EFCAB7 ADAT2 AC138057.1 AL157400.5 SLC12A4 MIR146B SEMA3A BICD1 LYSET ATOSB CHURC1-FNTB SLC22A13 TOM1L2 RPL18
CASC3 MT-TM TRMT2B H2AC13 SCARF1 SLC16A13 ENSG00000279233 ENSG00000261002 GSTK1 ZNF587 ENSG00000282682 VEZF1 TNFAIP1 BECN1 AP003354.2 SNED1 IKBIP ZNF511 TOLLIP-DT PTK6 MINDY1 LOC730098 RNF216 STT3B GPC5
CLN6 ZNF136 JOSD2 MIR3137 ENSG00000267416 AC025857.2 ACYP1 PARP12 SEPTIN9 UBR1 ALKBH2 AC011484.1 CFAP73 AP3D1 SEC22A NDUFA7 ENSG00000254483 ENSG00000274430 ERICH6 LINC01414 RPS16P6 CGN NBPF15 YWHAH FYB1
CALML4 INCA1 KLHL6 LINC01011 E2F5 CYGB ARL5B TIFA TMEM230 SNORD25 JARID2-AS1 C10orf105 PRKCQ-AS1 HCN3 ATG10 MTMR2 ENSG00000267452 H2BC4 NAV3 ZNF234 VPS51P14 FASLG RTP5 NUCB1 TMPO-AS1
BRMS1 DOHH NFASC NFATC2IP HSPA9 TRIM17 GSTM1 LRAT STT3A-AS1 ELOVL5 SYVN1 PTPN11 TMEM97 SPIN1 ADCY4 CTSD RN7SK KMT5A ANKRD28 LARP4B-DT TNFSF8 FADS2 ENSG00000119812 SPACA6 CNGB3
SUPT7L ID3 AKT2 TNPO1 ENSG00000262222 CFAP206 PIGB PTPN3 HDAC1 ZBTB7A GLIPR1L1 BMAL1 ZMYM5 ECPAS CCDC18 CLECL1P LINC01145 ANKRD11 MAP2K1 GSPT1 TFB2M CASS4 PSMC3 ENSG00000267717 ZSCAN22
LSM1 PHTF1 SRRT RMND5B RNU7-54P ENSG00000256646 ANKRD60 RPL12P40 ZP3 GGT1 TRIP4 SERPINE1 SLC7A11-AS1 TMEM141 MORC2-AS1 GYS1 VGLL4 SRCAP ZNF264 KDM4D CRISP3 COMMD6 CT70 EPSTI1 TSR3
MRPL12 SPMIP8 GRAP2 FSCN1 ABHD15 LY96 TLR5 AC139530.1 ENSG00000283138 ENSG00000273189 TDG NOA1 ZNF655 MDP1 ZBTB20-AS4 IER3 PDPR RSPH1-DT LINC01566 GATC PTPRG-AS1 LINC01891 DCAF16 ENSG00000268889 ZNF318
CAMKK1 CRIP1 ZNF503 TBC1D15 DUSP5 ENSG00000283549 MYL12B MIR4314 TMEM63B VBP1 ADCK2 EID2 ENSG00000280129 ZNF667-AS1 PECR STAT6 FKBP15 TSEN54 PDXDC2P STXBP2 AC027682.3 LRRC45 FECH FAM21EP NCOA1
GNE SLC7A8 MSL3 ZNF483 PLEKHM2 KDM6B MEGF9 MOCOS DZANK1 UBB MISO1 AC243585.2 PSTPIP2 DNM1 INPP5F AKIRIN2 EXOC6B RBM22 ENSG00000255236 ATP6V0C SNORA78 LRRC20 ACADVL PDIA6 ERICH1
ALS2 RPS6KB2 HNRNPC PSMC2 SELENOK ZNF263 TUBA8 MSC UBA6-DT ATG9A AC105020.2 FAM162A PRRG2 ZNF850 CLUL1 CACNA1A ALG5 AC092067.1 ENSG00000260173 MIR5700 RNF144B CHMP1A FTO ENSG00000278966 KDELR2
UBE2L5 CCDC191 ENSG00000215878 MMP11 MAP1LC3B GATAD2B ATG2B HECW2-AS1 MOB3A BMP8B IDH1 TBC1D8-AS1 AP3M2 ENSG00000260735 DIPK1A ATP5PO ENSG00000225138 CPM LINC02569 DNA2 AIP RIOK2 RBAK ADAM10 ANO8
PYM1 CENPF ZNF528-AS1 ENSG00000283189 ENSG00000266929 CCNL1 COX7CP3 FARS2 BBLN CCDC152 TMEM63A RPTOR AL354919.2 ENSG00000234699 ENSG00000281808 RNF185 SLC35B1 LCLAT1 AGPS-DT ENSG00000215790 CTU1 SRSF9 PHF8 ENSG00000277755 FTSJ1
USP6NL AGAP2 ENSG00000272721 TMEM165 KCNH7 PDPK1 CCDC169-SOHLH2 CDHR2 ENSG00000260170 SHOX2 BRI3BP CIAO3 HNRNPCP7 OGFRL1 TMX3 NELL2 FZD8 ENSG00000253477 ENSG00000272647 MFF FBXL19 USP3-AS1 CCDC93 RN7SKP44 INO80B
AKR1E2 TPMT SBF2-AS1 GUSB ENSG00000225039 HEATR6 AGPAT1 MCCC2 ENSG00000259595 SLC2A3 LTAP1 ACTB ASB7 DNAJC18 OPA3 LONRF3 ENSG00000184068 ENSG00000229715 YJU2 GRAMD2B TANK TRANK1 ITGB2 MIR762 EXPH5
SETD2 ENSG00000268015 ENSG00000253669 ENSG00000270997 DNAAF9 GDA N4BP3 GARIN5A FUS CAMSAP1 CDC37L1-DT MIR6821 CENPM ENSG00000275069 RWDD2B TRMT6 LOC105375614 ACSF2 CALY DYRK3 ANAPC13 ENSG00000234509 ANKRD35 LOC124904478 RGS10
PGRMC2 DUSP10 LHFPL1 PYGO2 DTX4 ZNF134 PIP5K1B RPS14P1 SFTA3 GSAP RPS19P5 AL138831.1 LRPAP1 CPD RPS21 RPP38 AL035427.1 ZNF747-DT P2RX5-TAX1BP3 TCTN1 ARHGAP31-AS1 ENSG00000250562 TMX1 PHOSPHO2 JADE1
TRAV19 RPL9 AMANZI HAAO SNORD70B IL17RB CHMP2B ZNF490 DPY19L1 INTS6-AS1 APRT ENSG00000230641 KDM6A LOC124900275 RCBTB1 ENSG00000235214 NT5DC3 IQUB POM121L2 SAMSN1 ATP6V1A DPCD SLC67A2 ENSG00000245468 CFAP276
AC012368.1 ENSG00000259066 EPAS1 RNF141 SRP19 PTGR3 SRM CLDND2 PPP2R5D DLG1-AS1 ENSG00000249673 GOLGA7B-DT RPLP1 AC104461.1 ZBED4 PLEKHO1 B2M ENSG00000235189 MIR4479 DHCR7-DT MEIG1 H2BC3 PRDX1 YME1L1 LOC100422497
NBDY RAB35 PIF1 TTC4 ALDH16A1 ZNF524 ZNF227 RPL9P16 NIN ZNF597 ATAD3B LINC03100 NDUFV2 UPK2 DDIT4 RN7SL832P NMNAT1 ZDHHC2 PSMG1 USP31 ZNF818P CSF2RA PCNX1 MTURN KCTD6
SNORD43 RNU6-9 MIR4521 NDUFB8 TMEM259 FBXO24 NUP133 KLHL42 NELFA DBNL SLC31A1 EFCAB6 ZNF253 ENSG00000253882 CHLSN ENSG00000278667 SERINC4 CUEDC2 ENSG00000234174 HOOK1 FASN WDTC1 COMMD1 SELENOF BSN-DT
KATNBL1 CA5BP1 ZC3H15 RNA5SP215 PLEKHB1 TPD52 TRDMT1 NRXN1-DT ENSG00000268784 WDR25 CAPG ZER1 CD200R1 PTPRE USP47 ADARB1 CENPS ENSG00000233672 AC026458.2 SERAC1 PSMB3 RCOR1 ENSG00000231856 YIPF3 ZNF71
CMTM6 ENSG00000249319 SP140 IRF4 TPD52L2 ADARB2 PTPN7 HAUS7 ENSG00000223508 TIGD3 RAET1K NUTM1 LRCH3 AC008608.2 KLF16 PITPNM1 LOXL1-AS1 LEMD3 AGBL5-AS1 UBE2Z BTBD3 ENSG00000236355 ENSG00000254178 PANK1 B4GALT3
CEACAM1 MPP2 PLSCR2 CPNE7 CSF2 ENSG00000226445 TNIP3 NSA2 AC090607.5 NDRG4 HDLBP ENSG00000273734 DNAJC19 IRGM CNN3 RBM12B-DT SMIM26 IMPDH2 VPS35L ENSG00000260774 AL138966.2 ENSG00000278993 ARHGEF40 ATAT1 NEIL2
PTPDC1 POU2F2 PDXDC2P-NPIPB14P ZNF317 IL12RB2 ENSG00000261045 PRMT8 LOC105369728 SLC16A10 LINC03125 BBS12 AC105105.1 RPS4XP7 GIMAP1 RPLP0P10 RNH1 MIR2909 GCH1 TARS2 PLEKHH2 ENSG00000280420 RBIS PIMREG AL359232.1 MRM1
NBPF25P CSRP1 APPBP2 NDC1 NDUFC2 ERICH6-AS1 SUMO2P15 IBA57-DT BCAP31 MID1IP1 PDZD8 IQCK AC013565.3 ENSG00000272162 NKRF SLC38A5 KRT1 IKZF3 TRMT2A TSPAN7 AC019254.1 AF067845.5 LOC101929305 RMDN1 TMEM183A
CDC5L ZNF839 MIR9-1HG NCF2 BCL2L2 TMEM95 FOSB HIST2H2AA3 NICOL1 SEPHS1 GUSBP1 ZFYVE21 MARCHF8 OGG1 STPG2 SPOP RBM14-RBM4 ZNF641 AZIN1 TXNL4B ZIK1 PTK2 PTPN4 SAG CSKMT
GNL3 EIF4G2 ENSG00000235501 CALCOCO1 ZNF516 ING5 RBBP9 LOC105372295 MIR4734 TMEM39B AC010198.1 ENSG00000251537 MSANTD2-AS1 FBXO45 AC084018.2 ACO2 OSGEPL1-AS1 TRAM2-AS1 VTRNA1-1 TDP1 LINC00607 SPAG9 ENSG00000231700 HSPB9 BAG5
CARD16 ENSG00000273004 MED1 NOMO3 AC026471.4 ZNF18 KCNA2 RAB3C HDAC4 ENSG00000166984 ADAM15 PART1 RMRP ENSG00000283151 CPSF7 ENSG00000255292 RAB23 SLC34A1 SYNJ1 LINC00877 ENSG00000260081 RPS2P10 TRAF7 DENND10 USF1
RIBC2 ENSG00000250644 PNN RPUSD2 ODF1 SYDE2 CCNG1 AC136475.8 AC117383.1 SMPD3 HPS3 ENSG00000276958 ENSG00000178734 TREX2 CEP95 AUP1 CITED4 SF3A2 PMS2CL PPME1 ENSG00000256407 RN7SL113P TCEAL1 SLCO4A1 CLEC16A
FERRY3 PANK3 ENTPD6 BLTP2 ENSG00000260057 CGAS UBE2J2 MAMLD1 ELMO1 TRIP13 PISD HIPK1 ENSG00000279613 CBLL1-AS1 CNOT7 ENSG00000272104 PROCR RNA5SP242 SLC26A4 OSGIN2 FLT3LG LDHC TOR1AIP1 LINC02194 STAT5B
AMIGO2 ENSG00000256742 AL592494.2 EPM2AIP1 MIR5194 MIR6509 ENSG00000280778 NEK4 SAE1 NDUFA6 FAP TLE5 ZCCHC2 DEPDC1-AS1 NECAB3 MAN2B2 ENSG00000203761 ENSG00000245750 ZC3H14 ZNF282 AAK1 FLJ30679 FBXO36 ENSG00000258790 ENSG00000213160
YRDC PLEKHO2 KIF5C PPP2R1B ENSG00000267360 AC090844.2 TOR1A PRKG2-AS1 LRR1 ENSG00000272524 ENSG00000172974 SDCBP2-AS1 TLX2 MYL6B-AS1 KMT5B ENSG00000265342 SCUBE2 AXIN1 TRIM44 CYP2R1 TRIM24 AC134349.1 ENSG00000158169 MTERF3 MRPL38
HAT1 IL23R SUFU BCAM MERTK EDEM2 GIPR RMDN3 H3C4 DGAT1 AL137060.3 TP53I13 TLCD3A SIRT7 ATP8A1 MTCL1 CMPK2 C8orf48 MTA1 MIR4754 TMEM127 FASTKD2 ENSG00000255054 TRIM38 MSMO1
AC007610.2 LINC01366 PRKCI ENSG00000232098 TREM1 MBNL2 PA2G4 FMO4 CHP1 HHAT DR1 LINC03052 ENSG00000271576 ENSG00000258653 TTF1 GPR84 H4C5 CCDC13 ERH SH2D5 MYEOV PLA2G12A BICRAL COX15 SIPA1
MLEC SDHC LACC1 ARPC4 ZNF284 AL136131.3 DIS3L-AS1 RALGAPA2 ITGB4 GLS TRPM2 MRPS35 NAPA MBTD1 ASPH SNX25 CXCR5 VAV3-AS1 PLIN2 ZBTB44 PTPMT1 TRIP10 ZNF696 ZFP2 GPATCH11
ENSG00000233081 RABGAP1L-DT MFN1 OLMALINC NLN ELL PANX2 BFAR CHADL MT1G PFKFB2 TRG-AS1 NUP205 MICOS13 NDST2 ZFYVE1 SNHG17 RPS6KL1 GRHPR SEC24D PGAM5 LOC124903037 AC005779.2 AC084036.1 AL353622.2
DNAH11 UPF3A RIBC1 PKNOX1 MACO1 CKLF TAF10 PGAP3 TRIM68 USP3 SHLD2 RGS19 MAP3K5 ENSG00000270423 ZNF486 LARS1 MSANTD2 LDLRAD4 ENSG00000283590 PKN3 RPL21P125 TSC22D4 GTF3C2 MFSD2A SH3GL1
RPL13AP27 FEN1 RBM11P1 DUS4L DENND4B GS1-24F4.2 NOMO1 NEDD1 TMED3 TRAJ45 HNRNPK SEMA3G FBXO33 MTG2 SNHG16 CUL2 BRI3 CCL3L3 SMARCB1 ENSG00000254275 H2AC7 GRK4 C1RL ENSG00000265257 TNFSF9
GAP43 ANKAR MT-RNR2 PHF21A ENSG00000234142 RPAIN CSK ENSG00000224680 MED17 INPP5K MCFD2 PCAT19 ENSG00000279118 RAB3IP-DT PHLDA3 SEC61G-DT LSM2 GTPBP2 FRYL UBXN7 TTLL1 H2BC18 TMEM242 AC017076.1 STX10
